BILIRUBIN
Homo sapiens, DGIdb

Targets (5):
- MAPT (microtubule associated protein tau): DTC
- HSD17B10 (hydroxysteroid 17-beta dehydrogenase 10): DTC
- UGT1A (UDP glucuronosyltransferase family 1 member A complex locus): PharmGKB
- SOD2 (superoxide dismutase 2): PharmGKB
- UGT1A1 (UDP glucuronosyltransferase family 1 member A1): PharmGKB
